Oral cancer
Homo sapiens, Enrichr library Rare Diseases GeneRIF Gene Lists

Set type: genes associated with a disease
Resource: https://www.ncbi.nlm.nih.gov/gene/about-generif

Genes (327):
FTL, ALDH1A1, TERT, MIR499A, CTSK, RET, CXCL1, MET, CRP, MIR146A, INSR, CTDSPL, PDCD1, SIRT1, CDC25A, PER2, NIPAL1, BRAF, CCL14, FGFR3, LRP6, MIR195, RNF139, TLR4, LIMD1,
TIAM1, SEMA4D, ALK, ADAM17, MIR375, ME1, RGS20, SEMA6A, CDKN2A, KLF4, PIAS1, PTGS2, PRDX6, PRKACA, NTRK1, PLAUR, ERCC1, UCA1, MIR184, NEAT1, GPX4, LAMP3, TAS2R38, TUG1, MIR30A,
CXCL9, TP53, ROS1, FOXP3, CDKN1A, CXCR4, SLC7A11, TMEM88, HSPA8, SLPI, KLF6, FXR1, MIR93, EWSR1, TIMP1, MIR4728, AP1G1, MAS1, MIR26A1, F3, CCND1, IL18, DPP4, NFE2L2, CXCR3,
TRIM14, CCR7, ENG, DUSP11, BIRC3, KIF11, DEK, PLOD2, S100A16, IL1B, TRIM28, LEF1, EGF, TP63, RARB, TRAF6, BIRC5, BTBD7, MIR21, ABCB1, MAML2, IFI27, SMURF1, MRC2, RELA,
PAX1, VHL, TXNRD1, RAB5A, FOXM1, MIR139, NPY1R, CBX3, CLEC3B, FASLG, MTHFR, PTEN, MMP8, SOX2, STMN1, CDK6, WT1, SYK, MSN, PTK7, AURKA, BBC3, ZFAND4, MUC4, PIK3CA,
LATS2, FLT1, STAT3, BCL2L11, BMP7, ITGB1, MIR485, CNTN4, IL12RB2, PDCD4, RPL34, CXCL12, STAT6, TNFSF10, MMP2, IGF1R, GJA1, PIK3CG, PROX1, AQP4, CAV1, ATM, KLK3, YAP1, CAMP,
FBXW7, CD44, MSI1, EZH2, AMY1A, MIR221, MIR1206, PFN2, DYNC2I2, MDK, LGALS3, TGFB1, SPHK1, SNAI2, AXIN2, CDK2AP1, P2RY14, HIF1A, CCR5, GPX1, ORM2, PPP2R2B, NNMT, MIR654, GSDME,
CD274, ATF1, EGFR, HOXA9, ZNF671, TUBB3, MIR203B, EFNB2, BMI1, IL17A, MIR1275, IL6, PSENEN, SHH, EXOC1, SNTB1, ADRB2, PAK1, ESR2, ESM1, NAT2, AR, TACR3, VEGFA, GSK3B,
IDH2, PARP1, MMP10, FOS, FBXO4, CTNND1, S100A9, AURKB, MIR155, MIR152, SET, MUC6, IL4, SMARCB1, APOE, SNAI1, RASSF1, ZNF521, TET1, LAMB1, AMACR, CCAT2, ETV6, MMP9, TNFRSF25,
DOCK1, IGF1, ADM, PDIA4, MIR205, MMP7, SLC1A5, GSTP1, KRT13, MIR509-1, TWIST1, MIR196A1, FGF19, AKR1C2, H2AX, TAS2R46, CDH1, MFN2, BCL2, MTDH, H19, MIR203A, WNT5A, KLK6, IL2,
FGFR2, ZNF582, MGMT, FNDC3B, PSEN2, ANO9, ROR2, NOTCH1, COL1A1, ESR1, FANCB, SDC1, BSG, AKT1, PFKP, NLRP3, FAP, MIR27B, KLK4, SEMA3F, ADAM10, STING1, DRAM1, PPP1R10, CTNNB1,
ERBB2, PODXL, HMGA2, MIR509-3, MIR365A, ARF1, PLAG1, DAB2, MMP1, TLR2, SP1, MTOR, NANOG, KDR, EGFL6, KRAS, TIMP2, KDM3A, APOBEC3A, XRCC3, MIR509-2, CASP3, XRCC1, RERG, EIF2A,
ZEB1, TXN, RUNX3, PRMT1, ID1, FGFR1, GLRX3, HSD11B2, KIF2A, GRAP, CEACAM1, HRAS, EIF2AK2, GLI1, ZNF703, CCL18, VIM, MYC, ORM1, ITGA6, FGFR4, NELL1, LGALS3BP, MIR137, PAK2,
MMP13, PPP2R5A
